# DAP3

Organism: Homo sapiens
Source: miEAA, miRTarBase mature

microRNAs (5):
hsa-miR-16-5p, hsa-miR-615-3p, hsa-miR-324-5p, hsa-miR-106b-5p, hsa-miR-1296-5p
